Gene set: TOPAZ1
Species: Homo sapiens
Database: Harmonizome dataset Pathway Commons Protein-Protein Interactions
Description: testis and ovary specific PAZ domain containing 1.  (NCBI Entrez Gene Database, 375337)
Link: http://www.ncbi.nlm.nih.gov/gene/375337
Set type: interacting protein
Association: protein-protein associations from low-throughput or high-throughput protein-protein interaction data
Measurement: association by data aggregation

Genes (53):
IGF2BP3, ZMYM4, YBX1, NCOR2, ZNF33A, KNL1, H1-2, CBX6, DNMT1, SCML2, ILF3, ULK2, RAD17, MOV10, H2BC3, IGF2BP1, H3-4, NUMA1, BPTF, LAS1L, RNF2, RTL9, NOA1, H2AC4, DCAF12L2,
ESF1, NUCLEOLIN, ALYREF, CEP350, AHDC1, PPP1R3A, PABPC1, SSB, ELP4, GNL3, ERCC6L2, KHDRBS1, ILF2, IGF2BP2, PHC2, CEP135, DACT1, UBE2O, KRI1, H4C6, BRWD1, H1-4, H1-10, CHAF1A, KIF20B,
ZNF33B, LTV1, RING1
